Organism: Canis lupus familiaris
Source: Gene Ontology annotations
Aspect: biological process
Evidence codes: IEA electronic annotation; ISS sequence or structural similarity

Genes annotated directly (1):
- CLN6 (CLN6 transmembrane ER protein): involved in, ISS; IEA

Further genes annotated to more specific terms (21):
B3GALT4, NEU2, ST6GALNAC6, ST8SIA2, ST6GALNAC5, ST8SIA3, NEU3, ST8SIA4, ST3GAL2, ST3GAL1, B4GALNT1, HEXB, ST6GALNAC4, B4GALT5, ST8SIA6, HEXA, GM2A, ST6GALNAC3, NEU4, GLB1, NEU1

GO term: ganglioside metabolic process
The chemical reactions and pathways involving ceramide oligosaccharides carrying in addition to other sugar residues, one or more sialic acid residues.
Identifier: GO:0001573
Synonyms: ganglioside metabolism
Parent terms: is a ceramide metabolic process; is a glycosphingolipid metabolic process
Child terms with annotated genes: ganglioside biosynthetic process (13); ganglioside catabolic process (8)
